Organism: Schizosaccharomyces pombe
Source: Gene Ontology annotations
Aspect: molecular function
Evidence codes: IBA biological aspect of ancestor; IEA electronic annotation

Genes annotated directly (1):
- gfa1 (glutamine-fructose-6-phosphate transaminase): enables, IEA; IBA

GO term: L-glutamine:D-fructose-6-phosphate transaminase (isomerizing) activity
Catalysis of the reaction: D-fructose 6-phosphate + L-glutamine = D-glucosamine 6-phosphate + L-glutamate.
Identifier: GO:0004360
Synonyms: glucosamine-6-phosphate isomerase (glutamine-forming) activity; glutamine-fructose-6-phosphate transaminase (isomerizing) activity
Parent terms: is a amino acid transaminase activity
